hsa-miR-219-1-3p
Homo sapiens, Harmonizome dataset TargetScan Predicted Nonconserved microRNA Targets

Link: http://www.targetscan.org/cgi-bin/targetscan/vert_70/targetscan.cgi?mirg=hsa-miR-219-1-3p
Set type: microRNA
Association: target gene-microRNA associations predicted using nonconserved miRNA seed sequences
Measurement: association by computational motif search

Genes (276):
ZHX1, DENND1B, ANXA8, ADGRG2, ZNF3, CD83, MED23, GPR171, ERAP1, SEC24B, GARIN6, LNP1, ZWINT, TRHDE, FAM3B, SLC17A6, ZBED2, PSMB7, YBEY, MAOA, MLLT10, SLC35D1, DUT, SNX31, PABPC4,
CYP11B1, ACAT2, KTN1, ASPH, ZNF107, DKK1, DYNAP, GJB5, IL6ST, GBP2, PASD1, ZIK1, CX3CR1, RBBP4, OR13A1, MBNL1, USP53, ACAA1, RIPOR2, CCBE1, SECISBP2L, SERPINA7, PDHA2, ZFP1, SPPL3,
FKBP1A, FCRL4, SUB1, NR4A3, SLC16A14, RPTOR, ACVR1C, TDRD3, CC2D1B, GBP1, CTCFL, CEP44, STK33, REG1A, WNT2B, LPAR1, LAS1L, PIN4, SLITRK3, H2BC18, IL18BP, ACSBG2, KCNH7, FBXW10B, JAK2,
AGTR2, BAG1, IGF2, IL15RA, EIF3L, DLD, IFIT3, EXOC5, SH2D3C, CNTN3, NETO1, GINS1, STAG1, PDZRN3, FYCO1, ASCC2, ANTXR1, JAZF1, ARRB1, ASNS, TXLNGY, NSG1, SEZ6, ZNF493, CBX8,
NARS2, ABCC6, UBE2D1, KRT10-AS1, ATP12A, PABIR3, KIAA0319L, AMER1, ATP7B, PPM1H, TPRG1, CGRRF1, GRB10, IFT52, ZNF721, TMEM225B, WDR20, FASLG, ZNF443, CIMAP2, WWP2, LAMA4, CENPN, TMEM11, ERLIN2,
HLTF, TAF4, HECW1, MPST, IL10RB, HCCS, RNF4, PLPPR1, ATP2B1, ZNF799, POPDC1, TRIM36, ZNF197, TIMM8A, LCE1B, MGAM, GCH1, CNTN2, DGCR8, ANKRD55, METTL16, CFAP418, DRC2, SS18, IGF1,
LINC02909, CCND1, NIT2, ATP2C1, KIAA1549L, DVL3, FGD5, PTPN22, MAB21L3, ENPP3, EPM2AIP1, WBP2NL, CALU, CLDN16, NOP58, SDR39U1, GASK1A, ZNF221, PALMD, GFM1, BEND7, WDR17, UBE2O, ZNF430, SVOP,
CD1A, GOLPH3, FBXL7, WASF3, SCEL, ATRNL1, ZDHHC23, FNDC3B, TRIM22, ITPRID2, METTL9, SIDT1, CENPL, SLC14A1, C15orf61, SRR, CHRNA3, FAHD1, MRAS, RHBDD1, TRIM55, LCT, SMURF1, AMN1, NUTM2D,
OPCML, TOR1B, GNG2, RGS5, AICDA, SLC30A5, KRABD4, LSM10, ALDH1B1, ZNF680, SYT11, COG5, ALG2, RAB3GAP2, MAK16, BBS12, SART3, BNIP5, GALR1, ZNF714, FAM20A, RAB9B, STARD4, FAT3, ZNF100,
KLHL20, CENPH, SNRPC, CHD2, BKGD, ASPN, WWC2, LDHA, ZNF367, CTXN2, TMEM169, LAMTOR2, PICALM, PCYT1B, ASPRV1, ANXA4, ICAM5, GLO1, GULP1, CKAP2, PGK1, MTUS2, C10orf71, ARHGEF38, ALDH7A1,
ARF3, ZNF541, PABPC4L, PRMT8, MIS12, APC2, TMOD1, CRYZL1, EIF2AK1, CCL18, BMP3, CAMK1G, ZNF117, LEMD1, PDE7A, PAX3, TMEM154, OSTM1, DNAJC5G, ZNF431, TBC1D9, ZCCHC8, PAQR3, KCNJ14, CLIC4,
SORD
